Organism: Homo sapiens
Source: miEAA, NPInter mature

microRNAs (1):
hsa-miR-106a-3p

microRNA set: AC005592.3
